LPAR1
Homo sapiens, miEAA, NPInter mature

microRNAs (108):
hsa-miR-3154, hsa-miR-195-3p, hsa-miR-519e-3p, hsa-miR-525-3p, hsa-miR-508-3p, hsa-miR-892b, hsa-miR-520d-3p, hsa-miR-3119, hsa-miR-29a-3p, hsa-miR-365a-3p, hsa-miR-429, hsa-miR-26a-2-3p, hsa-miR-561-3p, hsa-miR-569, hsa-miR-557, hsa-miR-501-3p, hsa-miR-335-3p, hsa-miR-615-3p, hsa-miR-144-3p, hsa-miR-498-5p, hsa-miR-212-3p, hsa-miR-543, hsa-miR-582-3p, hsa-miR-126-3p, hsa-miR-380-3p,
hsa-miR-496, hsa-miR-323a-3p, hsa-miR-589-3p, hsa-miR-876-3p, hsa-miR-524-3p, hsa-miR-1272, hsa-miR-548o-3p, hsa-miR-421, hsa-miR-33a-3p, hsa-miR-138-1-3p, hsa-miR-548g-3p, hsa-miR-670-3p, hsa-miR-1264, hsa-miR-656-3p, hsa-miR-200c-3p, hsa-miR-299-3p, hsa-miR-26b-3p, hsa-miR-548a-3p, hsa-miR-338-3p, hsa-miR-3140-3p, hsa-miR-1305, hsa-miR-500a-3p, hsa-miR-500b-5p, hsa-miR-3163, hsa-miR-182-3p,
hsa-miR-200b-3p, hsa-miR-361-3p, hsa-miR-3065-3p, hsa-miR-507, hsa-miR-548u, hsa-miR-146b-3p, hsa-miR-1322, hsa-miR-3128, hsa-miR-579-3p, hsa-miR-758-3p, hsa-miR-1303, hsa-miR-1179, hsa-miR-493-3p, hsa-miR-106a-3p, hsa-miR-548t-5p, hsa-miR-155-3p, hsa-miR-384, hsa-miR-452-3p, hsa-miR-548n, hsa-miR-339-3p, hsa-miR-383-5p, hsa-miR-487a-3p, hsa-miR-1323, hsa-miR-138-2-3p, hsa-miR-2278,
hsa-miR-411-3p, hsa-miR-379-3p, hsa-miR-548e-3p, hsa-miR-33b-3p, hsa-miR-323b-3p, hsa-miR-362-3p, hsa-miR-20a-3p, hsa-miR-1297, hsa-miR-217-5p, hsa-miR-296-3p, hsa-miR-545-3p, hsa-miR-9-3p, hsa-miR-374a-3p, hsa-miR-132-3p, hsa-miR-4280, hsa-miR-515-3p, hsa-miR-935, hsa-miR-302c-3p, hsa-miR-544a, hsa-miR-548f-3p, hsa-miR-129-2-3p, hsa-miR-4282, hsa-miR-3156-5p, hsa-miR-873-5p, hsa-miR-10a-3p,
hsa-miR-450b-3p, hsa-miR-497-3p, hsa-miR-10b-3p, hsa-miR-16-2-3p, hsa-miR-520a-3p, hsa-miR-3143, hsa-miR-1256, hsa-miR-548l
